Compounds and their targets, DGIdb
Organism: Homo sapiens

NAPABUCASIN: TP53 (JAX-CKB)
PHA-680632: TP53 (JAX-CKB)
MI-63: TP53 (JAX-CKB)
NSC59984: TP53 (JAX-CKB)
PK11007: TP53 (JAX-CKB)
p53-SLP vaccine: TP53 (JAX-CKB)
NSC319726: TP53 (JAX-CKB)
Ad5CMV-p53 gene: TP53 (JAX-CKB)
CP-31398: TP53 (JAX-CKB)
NU6027: TP53 (JAX-CKB)
AZD1390: TP53 (JAX-CKB); ATM (inhibitor; GuideToPharmacology, JAX-CKB, TTD)
CHIR-124: TP53 (JAX-CKB); CHEK1 (inhibitor; GuideToPharmacology)
TRIFLURIDINE: TP53 (JAX-CKB); ERBB2 (FDA); SLC29A1 (PharmGKB)
BRIGIMADLIN: TP53 (JAX-CKB); MDM2 (JAX-CKB)
CHK1 INHIBITOR GDC-0575: TP53 (JAX-CKB); MDM2 (JAX-CKB)
SERDEMETAN: TP53 (JAX-CKB); MDM2 (TTD)
GSK2830371: TP53 (JAX-CKB); PPM1D (modulator; GuideToPharmacology)
BLZ945: TP53 (JAX-CKB); PTEN (JAX-CKB)
M8891: TP53 (JAX-CKB); VHL (JAX-CKB); METAP2 (inhibitor; GuideToPharmacology, TTD)
THIOUREIDOBUTYRONITRILE: TP53 (JAX-CKB, TTD)
P53/HDM2 INTERACTION INHIBITOR CGM097: TP53 (JAX-CKB, TTD); BRAF (JAX-CKB); ALK (JAX-CKB)
ALRIZOMADLIN: TP53 (JAX-CKB, TTD); MDM2 (TTD)
TOPICAL CORTICOSTEROID: TP53 (NCI); CCL17 (NCI); IVL (NCI)
L-744,832: TP53 (NCI); HRAS (NCI)
INGN-225: TP53 (TTD)
TEPRASIRAN: TP53 (TTD)
SAR-405838: TP53 (TTD)
COTI-2: TP53 (TTD)
LONTUCIREV: TP53 (TTD)
TRANSFERRIN RECEPTOR-TARGETED LIPOSOMAL P53 CDNA: TP53 (TTD)
ALT-801: TP53 (TTD)
ISA-P53-01: TP53 (TTD)
SIREMADLIN: TP53 (inhibitor; ChEMBL, JAX-CKB, TTD); MDM2 (inhibitor; ChEMBL, TTD)
CONTUSUGENE LADENOVEC: TP53 (positive modulator; ChEMBL, TTD)
AUTOLOGOUS DENDRITIC CELLS TRANSDUCED WITH WILD-TYPE P53 ADENOVIRUS VACCINE: TP53 (vaccine; TALC)
MUTANT P53 PEPTIDE PULSED DENDRITIC CELL: TP53 (vaccine; TALC)
RECOMBINANT MODIFIED VACCINIA ANKARA-5T4 VACCINE: TPBG (TTD)
ANATUMOMAB MAFENATOX: TPBG (antibody, other/unknown; ChEMBL, GuideToPharmacology)
NAPTUMOMAB ESTAFENATOX: TPBG (antibody, other/unknown; ChEMBL, GuideToPharmacology, TTD)
NACOLOMAB TAFENATOX: TPBG (modulator; ChEMBL)
